microRNA set: negative regulation of androgen receptor signaling pathway (GO:0060766)
Species: Homo sapiens
Database: miEAA, GO Annotations indirect mature

microRNAs (501):
hsa-let-7b-5p, hsa-let-7c-3p, hsa-let-7c-5p, hsa-let-7f-2-3p, hsa-miR-1-3p, hsa-miR-100-5p, hsa-miR-101-3p, hsa-miR-103a-2-5p, hsa-miR-105-5p, hsa-miR-106a-5p, hsa-miR-106b-5p, hsa-miR-10a-5p, hsa-miR-10b-5p, hsa-miR-1181, hsa-miR-1185-1-3p, hsa-miR-1185-2-3p, hsa-miR-1200, hsa-miR-1207-5p, hsa-miR-122-5p, hsa-miR-1229-3p, hsa-miR-122b-5p, hsa-miR-1234-3p, hsa-miR-1236-3p, hsa-miR-124-3p, hsa-miR-1245a,
hsa-miR-1249-5p, hsa-miR-1250-3p, hsa-miR-125a-5p, hsa-miR-125b-5p, hsa-miR-126-3p, hsa-miR-126-5p, hsa-miR-1260b, hsa-miR-1264, hsa-miR-1266-5p, hsa-miR-127-3p, hsa-miR-1271-3p, hsa-miR-1273h-5p, hsa-miR-1277-5p, hsa-miR-128-3p, hsa-miR-1281, hsa-miR-129-5p, hsa-miR-1301-3p, hsa-miR-1303, hsa-miR-1304-3p, hsa-miR-1307-3p, hsa-miR-130a-3p, hsa-miR-130b-3p, hsa-miR-130b-5p, hsa-miR-132-3p, hsa-miR-1321,
hsa-miR-1323, hsa-miR-133a-3p, hsa-miR-133b, hsa-miR-1343-3p, hsa-miR-1343-5p, hsa-miR-135a-5p, hsa-miR-135b-5p, hsa-miR-138-5p, hsa-miR-139-3p, hsa-miR-139-5p, hsa-miR-142-5p, hsa-miR-143-5p, hsa-miR-144-3p, hsa-miR-1468-3p, hsa-miR-146a-5p, hsa-miR-146b-3p, hsa-miR-146b-5p, hsa-miR-1470, hsa-miR-148a-3p, hsa-miR-148b-3p, hsa-miR-149-3p, hsa-miR-150-5p, hsa-miR-152-3p, hsa-miR-153-5p, hsa-miR-155-3p,
hsa-miR-155-5p, hsa-miR-15a-5p, hsa-miR-15b-5p, hsa-miR-16-5p, hsa-miR-17-5p, hsa-miR-181a-5p, hsa-miR-181b-5p, hsa-miR-181c-5p, hsa-miR-1827, hsa-miR-185-3p, hsa-miR-186-3p, hsa-miR-1909-3p, hsa-miR-190a-3p, hsa-miR-190a-5p, hsa-miR-190b-5p, hsa-miR-1915-3p, hsa-miR-192-5p, hsa-miR-194-3p, hsa-miR-195-5p, hsa-miR-1976, hsa-miR-199a-5p, hsa-miR-199b-5p, hsa-miR-19a-3p, hsa-miR-19b-3p, hsa-miR-200c-3p,
hsa-miR-204-5p, hsa-miR-206, hsa-miR-208a-5p, hsa-miR-208b-5p, hsa-miR-20a-5p, hsa-miR-20b-5p, hsa-miR-21-5p, hsa-miR-2110, hsa-miR-2116-3p, hsa-miR-214-3p, hsa-miR-215-3p, hsa-miR-215-5p, hsa-miR-216a-5p, hsa-miR-216b-5p, hsa-miR-217-5p, hsa-miR-218-5p, hsa-miR-22-3p, hsa-miR-221-3p, hsa-miR-222-3p, hsa-miR-223-5p, hsa-miR-2276-3p, hsa-miR-2276-5p, hsa-miR-2277-3p, hsa-miR-2277-5p, hsa-miR-23a-5p,
hsa-miR-23b-3p, hsa-miR-23b-5p, hsa-miR-24-3p, hsa-miR-2467-3p, hsa-miR-25-5p, hsa-miR-26a-5p, hsa-miR-26b-5p, hsa-miR-27a-3p, hsa-miR-27a-5p, hsa-miR-27b-3p, hsa-miR-27b-5p, hsa-miR-296-3p, hsa-miR-29c-3p, hsa-miR-301a-3p, hsa-miR-301b-3p, hsa-miR-30a-3p, hsa-miR-30a-5p, hsa-miR-30b-3p, hsa-miR-30c-5p, hsa-miR-30d-3p, hsa-miR-30e-3p, hsa-miR-3135b, hsa-miR-3140-3p, hsa-miR-3150a-3p, hsa-miR-3157-3p,
hsa-miR-3163, hsa-miR-3173-5p, hsa-miR-3175, hsa-miR-3178, hsa-miR-3179, hsa-miR-3184-3p, hsa-miR-3194-5p, hsa-miR-3197, hsa-miR-320a-3p, hsa-miR-328-3p, hsa-miR-331-3p, hsa-miR-335-3p, hsa-miR-335-5p, hsa-miR-339-3p, hsa-miR-33a-5p, hsa-miR-342-5p, hsa-miR-34a-3p, hsa-miR-34a-5p, hsa-miR-3606-3p, hsa-miR-361-3p, hsa-miR-361-5p, hsa-miR-3612, hsa-miR-3615, hsa-miR-3616-5p, hsa-miR-3619-5p,
hsa-miR-3652, hsa-miR-3655, hsa-miR-3658, hsa-miR-3660, hsa-miR-3664-5p, hsa-miR-3666, hsa-miR-3667-3p, hsa-miR-367-5p, hsa-miR-3671, hsa-miR-3677-5p, hsa-miR-3689a-3p, hsa-miR-3689b-3p, hsa-miR-3689c, hsa-miR-370-3p, hsa-miR-371a-5p, hsa-miR-371b-5p, hsa-miR-372-5p, hsa-miR-373-3p, hsa-miR-373-5p, hsa-miR-374a-3p, hsa-miR-374a-5p, hsa-miR-374b-5p, hsa-miR-376a-5p, hsa-miR-378a-5p, hsa-miR-3929,
hsa-miR-3937, hsa-miR-3943, hsa-miR-410-3p, hsa-miR-424-5p, hsa-miR-4264, hsa-miR-4272, hsa-miR-4274, hsa-miR-4276, hsa-miR-4279, hsa-miR-4284, hsa-miR-4286, hsa-miR-4291, hsa-miR-4292, hsa-miR-4295, hsa-miR-431-5p, hsa-miR-4313, hsa-miR-4315, hsa-miR-4323, hsa-miR-4324, hsa-miR-4328, hsa-miR-4329, hsa-miR-4423-5p, hsa-miR-4430, hsa-miR-4435, hsa-miR-4436b-5p,
hsa-miR-4438, hsa-miR-4443, hsa-miR-4469, hsa-miR-4473, hsa-miR-4474-5p, hsa-miR-4478, hsa-miR-4479, hsa-miR-4480, hsa-miR-4484, hsa-miR-4485-5p, hsa-miR-4493, hsa-miR-449a, hsa-miR-449b-5p, hsa-miR-4501, hsa-miR-4510, hsa-miR-4514, hsa-miR-4517, hsa-miR-4518, hsa-miR-452-5p, hsa-miR-4524a-3p, hsa-miR-4525, hsa-miR-4526, hsa-miR-4530, hsa-miR-454-3p, hsa-miR-4638-5p,
hsa-miR-4639-3p, hsa-miR-4639-5p, hsa-miR-4649-3p, hsa-miR-4649-5p, hsa-miR-4651, hsa-miR-4656, hsa-miR-4664-5p, hsa-miR-4667-3p, hsa-miR-4667-5p, hsa-miR-4668-3p, hsa-miR-4671-3p, hsa-miR-4676-3p, hsa-miR-4677-3p, hsa-miR-4690-3p, hsa-miR-4691-5p, hsa-miR-4692, hsa-miR-4693-3p, hsa-miR-4693-5p, hsa-miR-4695-3p, hsa-miR-4699-3p, hsa-miR-4700-5p, hsa-miR-4713-3p, hsa-miR-4713-5p, hsa-miR-4720-3p, hsa-miR-4721,
hsa-miR-4722-3p, hsa-miR-4722-5p, hsa-miR-4723-5p, hsa-miR-4726-3p, hsa-miR-4728-5p, hsa-miR-4733-5p, hsa-miR-4739, hsa-miR-4742-3p, hsa-miR-4756-5p, hsa-miR-4760-5p, hsa-miR-4763-3p, hsa-miR-4763-5p, hsa-miR-4764-5p, hsa-miR-4768-3p, hsa-miR-4772-3p, hsa-miR-4775, hsa-miR-4778-3p, hsa-miR-4790-5p, hsa-miR-4795-3p, hsa-miR-4795-5p, hsa-miR-4796-5p, hsa-miR-4797-3p, hsa-miR-4802-5p, hsa-miR-484, hsa-miR-485-5p,
hsa-miR-486-5p, hsa-miR-492, hsa-miR-497-3p, hsa-miR-497-5p, hsa-miR-498-5p, hsa-miR-5007-5p, hsa-miR-500b-3p, hsa-miR-5010-5p, hsa-miR-5011-5p, hsa-miR-504-3p, hsa-miR-504-5p, hsa-miR-5088-5p, hsa-miR-5092, hsa-miR-5094, hsa-miR-510-5p, hsa-miR-511-3p, hsa-miR-512-3p, hsa-miR-512-5p, hsa-miR-513a-3p, hsa-miR-513c-3p, hsa-miR-5195-5p, hsa-miR-519d-3p, hsa-miR-520c-3p, hsa-miR-520e-3p, hsa-miR-520h,
hsa-miR-526b-3p, hsa-miR-526b-5p, hsa-miR-532-3p, hsa-miR-541-3p, hsa-miR-543, hsa-miR-544b, hsa-miR-548aj-5p, hsa-miR-548at-5p, hsa-miR-548aw, hsa-miR-548az-5p, hsa-miR-548f-5p, hsa-miR-548g-5p, hsa-miR-548o-3p, hsa-miR-548t-5p, hsa-miR-548x-5p, hsa-miR-550a-3-5p, hsa-miR-550a-5p, hsa-miR-556-5p, hsa-miR-5586-5p, hsa-miR-561-3p, hsa-miR-5685, hsa-miR-5693, hsa-miR-5696, hsa-miR-5698, hsa-miR-573,
hsa-miR-577, hsa-miR-578, hsa-miR-579-3p, hsa-miR-582-3p, hsa-miR-590-3p, hsa-miR-604, hsa-miR-605-3p, hsa-miR-607, hsa-miR-608, hsa-miR-6081, hsa-miR-6083, hsa-miR-6085, hsa-miR-6089, hsa-miR-6126, hsa-miR-6127, hsa-miR-6129, hsa-miR-6130, hsa-miR-6133, hsa-miR-615-3p, hsa-miR-616-5p, hsa-miR-6165, hsa-miR-629-5p, hsa-miR-637, hsa-miR-642a-5p, hsa-miR-647,
hsa-miR-649, hsa-miR-6499-3p, hsa-miR-650, hsa-miR-6507-3p, hsa-miR-6507-5p, hsa-miR-6512-3p, hsa-miR-6515-5p, hsa-miR-654-5p, hsa-miR-656-3p, hsa-miR-656-5p, hsa-miR-658, hsa-miR-660-3p, hsa-miR-664b-3p, hsa-miR-665, hsa-miR-668-5p, hsa-miR-671-5p, hsa-miR-6716-5p, hsa-miR-6720-5p, hsa-miR-6722-3p, hsa-miR-6727-3p, hsa-miR-6729-5p, hsa-miR-6734-3p, hsa-miR-6735-3p, hsa-miR-6737-5p, hsa-miR-6741-3p,
hsa-miR-6742-3p, hsa-miR-6742-5p, hsa-miR-6747-3p, hsa-miR-6747-5p, hsa-miR-6749-3p, hsa-miR-6756-5p, hsa-miR-6757-5p, hsa-miR-6758-5p, hsa-miR-6763-5p, hsa-miR-6764-5p, hsa-miR-6766-5p, hsa-miR-6773-3p, hsa-miR-6779-3p, hsa-miR-6779-5p, hsa-miR-6780a-5p, hsa-miR-6783-3p, hsa-miR-6783-5p, hsa-miR-6785-5p, hsa-miR-6787-3p, hsa-miR-6791-3p, hsa-miR-6791-5p, hsa-miR-6792-3p, hsa-miR-6794-3p, hsa-miR-6795-5p, hsa-miR-6797-5p,
hsa-miR-6798-5p, hsa-miR-6799-3p, hsa-miR-6799-5p, hsa-miR-6801-3p, hsa-miR-6802-3p, hsa-miR-6807-5p, hsa-miR-6808-5p, hsa-miR-6810-3p, hsa-miR-6812-3p, hsa-miR-6812-5p, hsa-miR-6813-5p, hsa-miR-6815-3p, hsa-miR-6818-3p, hsa-miR-6819-5p, hsa-miR-6821-5p, hsa-miR-6823-5p, hsa-miR-6825-5p, hsa-miR-6829-3p, hsa-miR-6838-5p, hsa-miR-6840-3p, hsa-miR-6843-3p, hsa-miR-6846-5p, hsa-miR-6848-3p, hsa-miR-6848-5p, hsa-miR-6852-5p,
hsa-miR-6856-5p, hsa-miR-6858-3p, hsa-miR-6863, hsa-miR-6864-5p, hsa-miR-6868-3p, hsa-miR-6870-5p, hsa-miR-6871-5p, hsa-miR-6875-3p, hsa-miR-6878-5p, hsa-miR-6879-3p, hsa-miR-6880-3p, hsa-miR-6882-3p, hsa-miR-6883-5p, hsa-miR-6884-5p, hsa-miR-6886-5p, hsa-miR-6887-5p, hsa-miR-6889-5p, hsa-miR-6892-3p, hsa-miR-6893-3p, hsa-miR-6893-5p, hsa-miR-6894-3p, hsa-miR-7106-5p, hsa-miR-7107-5p, hsa-miR-7108-3p, hsa-miR-7111-5p,
hsa-miR-7153-5p, hsa-miR-7155-5p, hsa-miR-7160-5p, hsa-miR-744-5p, hsa-miR-7515, hsa-miR-761, hsa-miR-765, hsa-miR-7853-5p, hsa-miR-7976, hsa-miR-8061, hsa-miR-8070, hsa-miR-8079, hsa-miR-8089, hsa-miR-8485, hsa-miR-874-3p, hsa-miR-877-3p, hsa-miR-892c-3p, hsa-miR-9-5p, hsa-miR-922, hsa-miR-92a-3p, hsa-miR-93-3p, hsa-miR-93-5p, hsa-miR-939-3p, hsa-miR-939-5p, hsa-miR-940,
hsa-miR-98-5p
